oncocytic carcinoma of the thyroid
Homo sapiens, Rat Genome Database disease ontology annotations

A thyroid gland follicular carcinoma that is characterized by the presence of large cells with eosinophilic granular cytoplasm and pleomorphic nuclei with prominent, eosinophilic nucleoli.

Identifier: DOID:8161
Synonyms: follicular thyroid cancer, Hurthle cell type; Hurthle cell carcinoma of the thyroid; Hurthle cell thyroid neoplasia; oncocytic (Hurthle-cell) carcinoma; thyroid gland Hurthle cell carcinoma; thyroid gland oncocytic carcinoma
Parent terms: is a follicular thyroid carcinoma
Evidence codes: EXP inferred from experiment; IAGP association of genotype and phenotype; IEP expression pattern

Genes annotated directly (3):
- NDUFA13 (NADH:ubiquinone oxidoreductase subunit A13): EXP from CTD; IAGP from ClinVar; IAGP from OMIM; 1 more
- CBX7 (chromobox 7): IEP PMID:25759796
- PSMB9 (proteasome 20S subunit beta 9): IEP PMID:19924240
